Organism: Xenopus laevis
Source: Alliance of Genome Resources disease annotations
Evidence codes: IEA electronic annotation

Associated genes (2):
- satb2.S (SATB homeobox 2 S homeolog): implicated via orthology, IEA based on SATB2 (Hsa)
- satb2.L (SATB homeobox 2 L homeolog): implicated via orthology, IEA based on SATB2 (Hsa)

Disease: SATB2-associated syndrome
A syndrome that has material basis in genetic changes that affect the SATB2 gene and that is characterized by mild to severe intellectual disability, a delayed or absent ability to speak, severe speech anomalies, abnormalities of the palate, teeth anomalies, behavioral issues with or without bone or brain anomalies, and onset before age 2.
Identifier: DOID:0060428
Synonyms: 2q32-q33 microdeletion syndrome; 2q32q33 microdeletion syndrome; chromosome 2q32-q33 deletion syndrome; Glass; Glass Syndrome; monosomy 2q32
Parent terms: is a chromosomal deletion syndrome; is a intellectual disability; is a Multiple Abnormalities
